# histone H1-4S35 kinase activity

Organism: Homo sapiens
Source: Gene Ontology annotations
Aspect: molecular function
Evidence codes: IDA direct assay

Catalysis of the reaction: histone H1-4-serine (position 35) + ATP = histone H1-4-phosphoserine (position 35) + ADP.

Genes annotated directly (1):
- PRKACA (protein kinase cAMP-activated catalytic subunit alpha): enables, IDA (has input H1-4; part of negative regulation of protein localization to chromatin) PMID:21852232

Identifier: GO:0140198
Parent terms: is a protein serine/threonine kinase activity; is a histone H1 kinase activity
